# aminomethyltransferase activity

Organism: Candida parapsilosis CDC317
Source: Gene Ontology annotations
Aspect: molecular function
Evidence codes: IEA electronic annotation

Catalysis of the reaction: N(6)-[(R)-S(8)-aminomethyldihydrolipoyl]-L-lysyl-[protein] + (6S)-5,6,7,8-tetrahydrofolate = N(6)-[(R)-dihydrolipoyl]-L-lysyl-[protein] + (6R)-5,10-methylene-5,6,7,8-tetrahydrofolate + NH4+.

Genes annotated directly (1):
- GCV1 (glycine decarboxylase subunit T): enables, IEA

Identifier: GO:0004047
Parent terms: is a hydroxymethyl-, formyl- and related transferase activity
